Organism: Homo sapiens
Source: miEAA, miRWalk GO mature

microRNAs (15):
- hsa-let-7b-5p
- hsa-miR-331-3p
- hsa-miR-31-5p
- hsa-miR-335-5p
- hsa-let-7e-5p
- hsa-miR-21-5p
- hsa-miR-128-3p
- hsa-miR-124-3p
- hsa-miR-9-5p
- hsa-miR-3200-3p
- hsa-miR-423-5p
- hsa-miR-141-3p
- hsa-mir-31
- hsa-miR-1-3p
- hsa-miR-877-3p

microRNA set: GO0030033 microvillus assembly
